Organism: Drosophila melanogaster
Source: Gene Ontology annotations
Aspect: biological process
Evidence codes: IMP mutant phenotype

Genes annotated directly (1):
- RhoGAP5A (Rho GTPase activating protein at 5A): involved in, IMP PMID:17438281

GO term: negative regulation of adherens junction organization
Any process that stops, prevents or reduces the frequency, rate or extent of adherens junction organization.
Identifier: GO:1903392
Synonyms: down regulation of adherens junction assembly and maintenance; down regulation of adherens junction organisation; down regulation of adherens junction organization; down-regulation of adherens junction assembly and maintenance; down-regulation of adherens junction organisation; down-regulation of adherens junction organization
Parent terms: is a negative regulation of cellular component organization; is a regulation of adherens junction organization
Regulates: negatively regulates adherens junction organization
